Cell type: Neutrophil, Liver, Liver metastasis
Species: Mus musculus
Database: CellMarker 2.0
Cell Ontology: CL:0000775
Papers: Liver metastasis restrains immunotherapy efficacy via macrophage-mediated T cell elimination. Nature medicine 2021 (PMID 33398162)
Tissue: Liver
Condition: Liver metastasis

Marker genes (2):
- Ly6g (lymphocyte antigen 6 family member G): experiment (PMID 33398162)
- S100a9 (S100 calcium binding protein A9 (calgranulin B)): experiment (PMID 33398162)
